CoA-transferase activity
Mus musculus, Gene Ontology annotations

Catalysis of the transfer of a coenzyme A (CoA) group from one compound (donor) to another (acceptor).

Identifier: GO:0008410
Parent terms: is a transferase activity, transferring sulphur-containing groups
Child terms with annotated genes: succinyl-CoA:3-oxo-acid CoA-transferase activity (3); acetate CoA-transferase activity (2); propionate CoA-transferase activity (1); succinate-hydroxymethylglutarate CoA-transferase activity (1)
Aspect: molecular function
Evidence codes: IEA electronic annotation

Genes annotated directly: enables, IEA (4):
Oxct1 Oxct2a Oxct2b Sugct

Further genes annotated to more specific terms (3):
Acaa1a, Acaa1b, Acsm3
